# GADD45G

Organism: Homo sapiens
Source: miEAA, NPInter mature

microRNAs (41):
hsa-miR-100-3p hsa-miR-103a-2-5p hsa-miR-107 hsa-miR-1179 hsa-miR-127-3p hsa-miR-1305 hsa-miR-1468-5p hsa-miR-15a-3p hsa-miR-15b-3p hsa-miR-16-1-3p hsa-miR-195-3p hsa-miR-2052 hsa-miR-2054 hsa-miR-214-3p hsa-miR-3163 hsa-miR-320a-3p hsa-miR-320b hsa-miR-320c hsa-miR-320d hsa-miR-330-3p hsa-miR-373-3p hsa-miR-421 hsa-miR-424-3p hsa-miR-4272 hsa-miR-4282
hsa-miR-4317 hsa-miR-497-3p hsa-miR-501-3p hsa-miR-503-5p hsa-miR-508-3p hsa-miR-548n hsa-miR-548t-5p hsa-miR-561-3p hsa-miR-570-3p hsa-miR-575 hsa-miR-607 hsa-miR-616-3p hsa-miR-6838-5p hsa-miR-761 hsa-miR-9-3p hsa-miR-922
